Set: metaphase/anaphase transition of cell cycle
Species: Homo sapiens
Database: Harmonizome dataset GO Biological Process Annotations 2025
Description: The cell cycle process in which a cell progresses from metaphase to anaphase as part of the cell cycle. (Gene Ontology, GO_0044784)
Link: http://amigo.geneontology.org/amigo/term/GO:0044784
Set type: biological process
Association: gene-biological process associations from curated gene annotations
Measurement: association by literature curation

Genes (7):
ANAPC1 CDC20 ANAPC2 TACC3 CDC27 CDC23 PLK1
